Organism: Rattus norvegicus
Source: miEAA, miRTarBase mature

microRNAs (1):
- rno-miR-199a-5p

microRNA set: Ube2i
